Organism: Homo sapiens
Source: Harmonizome dataset PFOCR Pathway Figure Associations 2024
Set type: pathway
Association: protein-pathway associations extracted from figures in published literature
Measurement: association by literature curation

Genes (13):
- BCL10 (BCL10 immune signaling adaptor)
- TBK1 (TANK binding kinase 1)
- TRAF3 (TNF receptor associated factor 3)
- CD40 (CD40 molecule)
- CD27 (CD27 molecule)
- TRAF2 (TNF receptor associated factor 2)
- RELB (RELB proto-oncogene, NF-kB subunit)
- NLRP12 (NLR family pyrin domain containing 12)
- ZFP91 (ZFP91 zinc finger protein, atypical E3 ubiquitin ligase)
- LTBR (lymphotoxin beta receptor)
- MALT1 (MALT1 paracaspase)
- STAT3 (signal transducer and activator of transcription 3)
- OTUD7B (OTU deubiquitinase 7B)

Set: PMC10949532__F1
Non-canonical NFKB pathway and its regulation: The non-canonical signaling pathway may be initiated through the binding of a variety of exogenous ligands to their cognate receptors (top right) (Pathway Figure Optical Character Recognition, )
Study: PMC10949532
Link: https://pfocr.wikipathways.org/figures/PMC10949532__F1.html
